Organism: Homo sapiens
Source: miEAA, miRTarBase mature

microRNAs (3):
hsa-miR-125b-5p, hsa-miR-484, hsa-let-7e-5p

microRNA set: SUGP2
